Relations of Homo sapiens VAV2 in curated interaction databases, through Pathway Commons

VAV2 interacts with A2M (BioGRID) [PMID 35831314]; ABI1 (IntAct) [PMID 20598684]; AGR2 (BioGRID) [PMID 30575818]; AR (IntAct/BioGRID) [PMID 24728074]; ARIH1 (IntAct/BioGRID) [PMID 18654987]; AUH (BioGRID) [PMID 35831314]; BIRC6 (IntAct/BioGRID) [PMID 18654987]; BOD1L1 (IntAct/BioGRID) [PMID 18654987]; BRDT (IntAct/BioGRID) [PMID 18654987]; BZW1 (IntAct/BioGRID) [PMID 18654987]; CAV1 (IntAct/DIP/BioGRID) [PMID 20808760]; CBL (IntAct/BioGRID/HPRD) [PMID 11262396, 11313921, 15345594, 20940296]; CBLB (BioGRID) [PMID 9399639]; CCDC14 (BioGRID) [PMID 34079125]; CCNO (IntAct/BioGRID) [PMID 18654987]; CCT2 (IntAct/BioGRID) [PMID 18654987]; CCT3 (IntAct/BioGRID) [PMID 18654987]; CD19 (BioGRID/HPRD) [PMID 11080163]; CD44 (BioGRID/HPRD) [PMID 11606575]; CDC42 (BioGRID) [PMID 31871319]; CEP170 (IntAct/BioGRID) [PMID 18654987]; CHMP3 (IntAct/BioGRID) [PMID 18654987]; CRCP (IntAct/BioGRID) [PMID 18654987]; CRK (BIND) [PMID 8621483]; CTNND1 (BioGRID) [PMID 25657827].
VAV2 interacts with CUL4A (BioGRID) [PMID 32235678]; DCUN1D4 (IntAct/BioGRID) [PMID 18654987]; DDR1 (IntAct) [PMID 22057045]; DNAJC21 (IntAct/BioGRID) [PMID 18654987]; DPH6 (BioGRID) [PMID 35831314]; EGFR (BIND/IntAct/BioGRID/HPRD) [PMID 10618391, 10938113, 12454019, 12577067, 18271526, 19531499 and 3 more]; EIF4G3 (IntAct/BioGRID) [PMID 18654987]; ELAVL1 (BioGRID) [PMID 19322201]; EPHA4 (IntAct) [PMID 31413325]; EPHB2 (HPRD) [PMID 15848800]; ERBB2 (IntAct/BioGRID) [PMID 16273093, 22973453]; ERBB3 (IntAct/BioGRID) [PMID 16273093, 22973453]; ERBB4 (BioGRID) [PMID 22973453]; FNTA (IntAct/BioGRID) [PMID 18654987]; FUCA1 (IntAct/BioGRID) [PMID 18654987]; FYN (BioGRID) [PMID 11262396]; GAB1 (IntAct/BioGRID) [PMID 24728074]; GAPVD1 (IntAct/BioGRID) [PMID 18654987]; GRB2 (IntAct/BioGRID/HPRD) [PMID 11606575, 12577067]; HNRNPF (IntAct/BioGRID) [PMID 18654987]; HNRNPH1 (BioGRID) [PMID 26760575]; HNRNPL (BioGRID) [PMID 28611215]; HSPA8 (BioGRID) [PMID 32687490]; HSPH1 (IntAct/BioGRID) [PMID 18654987]; IPO4 (IntAct/BioGRID) [PMID 18654987].
VAV2 interacts with MARCHF7 (IntAct/BioGRID) [PMID 18654987, 30008934]; MED21 (IntAct/BioGRID) [PMID 18654987]; MET (IntAct/BioGRID) [PMID 24728074]; MRGBP (IntAct/BioGRID) [PMID 18654987]; NCKAP5 (IntAct/BioGRID) [PMID 18654987]; NEK3 (BIND/IntAct/HPRD) [PMID 15618286]; NTRK1 (BioGRID) [PMID 25921289]; PDGFRB (BioGRID) [PMID 10938113]; PHF10 (IntAct/BioGRID) [PMID 18654987]; PLCG1 (DIP) [PMID 20808760]; PLEKHA4 (BioGRID) [PMID 31091453]; PNMA1 (IntAct/BioGRID) [PMID 18654987]; POGZ (IntAct/BioGRID) [PMID 18654987]; PPM1B (IntAct/BioGRID) [PMID 18654987]; PRKAR2B (IntAct/BioGRID) [PMID 26496610]; PRLR (BIND/IntAct/HPRD) [PMID 15618286]; PRRG4 (IntAct/BioGRID) [PMID 23873930]; RAC1 (BioGRID/HPRD) [PMID 16397238, 31871319]; RAD23A (IntAct/BioGRID) [PMID 18654987]; RBBP6 (IntAct/BioGRID) [PMID 18654987]; RHOA (BioGRID/HPRD) [PMID 11909943, 31871319]; RHOG (HPRD) [PMID 11909943]; RTEL1 (BioGRID) [PMID 26496610]; SERBP1 (IntAct/BioGRID) [PMID 18654987]; SF1 (IntAct) [PMID 26420826].
VAV2 interacts with SF3A3 (IntAct/BioGRID) [PMID 18654987]; SH3BP2 (IntAct/HPRD) [PMID 11390470, 15345594, 19833725]; SHC2 (BioGRID) [PMID 33961781]; SLC12A6 (BioGRID) [PMID 23724134]; SMAD3 (IntAct/BioGRID) [PMID 18729074]; SNW1 (IntAct/BioGRID) [PMID 18654987]; SOCS1 (BIND/BioGRID/HPRD) [PMID 10022833, 29991678]; SRPK2 (IntAct/BioGRID) [PMID 18654987]; SRRT (IntAct/BioGRID) [PMID 18654987]; ST13 (IntAct/BioGRID) [PMID 18654987]; STK24 (IntAct/BioGRID) [PMID 18654987]; SYK (IntAct/BioGRID/HPRD) [PMID 11262396, 15345594]; TARBP2 (IntAct/BioGRID) [PMID 18654987]; TCP11 (IntAct/BioGRID) [PMID 18654987]; THOP1 (BioGRID) [PMID 22939629]; TOM1L1 (IntAct/BioGRID) [PMID 18654987]; TPD52L2 (BioGRID) [PMID 26344197]; TRIM25 (BioGRID) [PMID 29117863]; TRIM67 (BioGRID) [PMID 36215168]; TTN (IntAct/BioGRID) [PMID 18654987, 23414517]; TXNIP (IntAct) [PMID 26919541]; UBE4B (IntAct/BioGRID) [PMID 18654987]; USP38 (IntAct/BioGRID) [PMID 18654987]; VCPIP1 (IntAct/BioGRID) [PMID 18654987]; VIRMA (BioGRID) [PMID 29507755].